Disease: hereditary spastic paraplegia 81
Species: Danio rerio
Database: Alliance of Genome Resources disease annotations
Description: A hereditary spastic paraplegia characterized by onset in infancy, delayed motor development, progressive spasticity, and other neurologic impairments that has material basis in homozygous or compound heterozygous mutation in the SELENOI gene on chromosome 2p23.3.
Identifier: DOID:0112349
Synonyms: autosomal recessive complex spastic paraplegia due to Kennedy pathway dysfunction; autosomal recessive complex SPG due to Kennedy pathway dysfunction; SELENOI-RELATED CONDITION; spastic paraplegia 81 autosomal recessive; SPG81
Parent terms: is a autosomal recessive disease; is a hereditary spastic paraplegia
Evidence codes: IEA electronic annotation

Associated genes (1):
- selenoi (selenoprotein I): implicated via orthology, IEA based on SELENOI (Hsa)
